Organism: Homo sapiens
Source: ScType database
Tissue: Heart

Expressed markers (15):
FARSA, TMEM161A, TMCC2, ZNF90, SKA1, SLC46A1, RP5-857K21.7, ZNF583, ENPP4, RHCE, SLC7A11, CENPW, GSPT2, RP11-225B17.2, P2RX6

Cell type: Erythroblasts, Heart
